3-oxoacyl-[acyl-carrier-protein] reductase (NADPH) activity
Arabidopsis thaliana, Gene Ontology annotations

Catalysis of the reaction: (3R)-3-hydroxyacyl-[acyl-carrier protein] + NADP+ = 3-oxoacyl-[acyl-carrier protein] + NADPH + H+.

Identifier: GO:0004316
Synonyms: 3-oxoacyl-[acyl-carrier protein] reductase activity; 3-oxoacyl-ACP reductase activity
Parent terms: is a oxidoreductase activity, acting on the CH-OH group of donors, NAD or NADP as acceptor
Aspect: molecular function
Evidence codes: IEA electronic annotation; IGI genetic interaction; ISS sequence or structural similarity

Genes annotated directly (1):
- AT1G24360 (NAD(P)-binding Rossmann-fold superfamily protein): enables, IGI with SGD:S000001538 PMID:32245791; IEA; ISS PMID:1575676
